# threonine aldolase activity

Organism: Canis lupus familiaris
Source: Gene Ontology annotations
Aspect: molecular function
Evidence codes: IEA electronic annotation

Catalysis of the reaction: L-threonine = glycine + acetaldehyde.

Genes annotated directly (1):
- THA1 (threonine aldolase 1): enables, IEA

Identifier: GO:0004793
Synonyms: L-threonine aldolase activity
Parent terms: is a aldehyde-lyase activity
Child terms with annotated genes: L-allo-threonine aldolase activity (1)
